# L-isoleucine biosynthetic process

Organism: Candida albicans SC5314
Source: Gene Ontology annotations
Aspect: biological process
Evidence codes: IBA biological aspect of ancestor; IEA electronic annotation; IMP mutant phenotype

The chemical reactions and pathways resulting in the formation of L-isoleucine.

Genes annotated directly (5):
- BAT21 (branched-chain-amino-acid transaminase): acts upstream of or within, IEA
- ILV1 (threonine ammonia-lyase): acts upstream of or within, IMP PMID:20019084 | involved in, IBA
- ILV2 (acetolactate synthase catalytic subunit): acts upstream of or within, IMP PMID:20019084 | involved in, IBA
- ILV3 (dihydroxy-acid dehydratase): acts upstream of or within, IEA
- ILV5 (ketol-acid reductoisomerase): involved in, IBA

Identifier: GO:1901705
Synonyms: L-isoleucine anabolism; L-isoleucine biosynthesis; L-isoleucine formation; L-isoleucine synthesis
Parent terms: is a aspartate family amino acid biosynthetic process; is a branched-chain amino acid biosynthetic process
